# PMC7759910 F2

Organism: Homo sapiens
Source: Enrichr library PFOCR Pathways 2023
Set type: genes read from a pathway figure of a published paper
Resource: https://pfocr.wikipathways.org/

Genes (9):
- ACTN1 (actinin alpha 1)
- CSK (C-terminal Src kinase)
- GRB2 (growth factor receptor bound protein 2)
- PLCG2 (phospholipase C gamma 2)
- PXN (paxillin)
- RAP1B (RAP1B, member of RAS oncogene family)
- SYK (spleen associated tyrosine kinase)
- TLN1 (talin 1)
- VCL (vinculin)

Study: PMC7759910
